Organism: Homo sapiens
Source: Harmonizome dataset GO Biological Process Annotations 2025
Set type: biological process
Association: gene-biological process associations from curated gene annotations
Measurement: association by literature curation

Genes (380):
NCK2, SLC16A2, AZGP1, CD33, DDAH1, SCIN, CDPF1, ZNF268, TMEM196, BTG1, CDC73, HMOX1, FKTN, S100A11, ST18, CNOT7, CTNNB1, CLDN3, TSC2, NF1, SFRP1, CLMN, NHERF1, NUPR1, PRKD2,
TENM1, TBX5, CTBP1, IRF1, PTPRU, FGFBP1, PLPP1, COPS8, NUPR2, ADORA3, PTPN6, EREG, RERG, TRIB1, KDM2B, RNF139, CLDN19, HPN, SMAD6, CDK6, GPER1, NUP62, TESC, RBM5, ADAMTS8,
HGS, SOX11, TMEM115, NLRC3, WNT9A, WNK2, TAF6, TMIGD3, SH3BP4, RGCC, AQP11, F2R, INHBA, PTPRJ, TGFB1I1, B2M, RBM38, GATA3, NUDT6, NELL1, P3H3, DLL4, CD300A, TP73, CD200,
RNF41, CGREF1, SIRPG, ACVR1C, TP53INP1, GREM1, APOE, MAGI2, PARP10, CDKN2D, SMARCA2, ALOX15B, CYP1B1, MPP3, BTG3, SPIN4, SH2B3, SAV1, NKX3-1, FRZB, TGFB2, LDOC1, MYO16, BTG2, COL18A1,
REST, ZBTB49, MYOCD, TNN, SKI, E2F1, SLC48A1, THBS1, EPPK1, SPEG, ERBB4, IFITM1, IFNK, LYN, KDF1, FTH1, APOD, NGF, CTCF, RAPGEF2, IL6, ZNF503, FYRD1, NEURL1, ANG,
AIF1, TGFB3, CER1, PROX1, GPLD1, PLXNB1, SFRP5, MARVELD3, PBRM1, BMP5, ULK1, TIAL1, CDKN1B, PINX1, CCN3, FBLN1, ATF5, CTBP2, MINAR1, WWC1, CYP27B1, MAGED1, ITGA1, CSNK2B, B4GALT7,
SMYD2, WNT5A, NIBAN2, ABI1, CDKN2C, LMNA, KLF11, P3H2, GSTP1, CCL3L1, JAK2, IGFBP6, TFAP4, DRC4, IFI35, TSC1, ACVRL1, PER2, PROC, ZBTB17, BMPR1B, WWC3, IFNLR1, MED25, STK11,
GSDME, H2AC6, IAPP, PPP2R5C, PEX2, OPRM1, RBP4, H2AC4, ADRA1A, VHL, CDKN2A, MORC3, PLAAT4, NOX4, ING5, P3H1, ITGB1BP1, DIS3L2, FOXO4, WT1, ADARB1, PPM1D, BNIPL, STRN, RB1CC1,
ATP8A2, HMGA1, PTEN, MAP2K1, HRAS, TFDP1, EMD, ADGRB1, APP, PTPN14, SFRP4, ING4, KRT4, E2F3, POU1F1, SLURP1, DHRS2, IGFBP5, FABP6, ETS1, NOTCH1, MYC, CDKN3, MCC, TNFAIP3,
TP53I11, DAB2IP, PRKRA, NOG, NDRG4, PTPRK, DUSP10, CBFA2T3, SULT2B1, TFAP2B, PTPN2, TGFB1, KANK2, GATA2, TINF2, ZBTB7C, PIM2, ECRG4, FABP7, SOX9, CCM2, IL12B, BMP4, PML, UTP20,
HSPA1A, OGN, MSTN, IFNG, CDC6, ATRAID, IL10, BMPR2, PHB1, IRF6, PHF14, FABP3, DLL1, MTSS1, ZNF777, HSPA1B, GLMN, RNASE3, DLG5, MDM4, NPM1, SOD2, DLC1, PODN, MAGI1,
CELF1, CDKN1C, TOB1, TNFRSF8, INSM1, BTG4, CDK10, NTRK1, CDH13, TREM2, CDKN2B, IL1B, PLG, TNS2, CCL23, PTGIR, TES, FOXP3, PPARGC1A, ALDH1A2, BMP2, RCAN1, ING1, CHERP, RBBP4,
IFIT3, NMI, CCN6, AVPR2, CXCL1, APPL2, COL4A3, IFNL1, ATG101, CEBPA, TMEM127, TGFBR3, IL12A, TRIM32, PKN1, MYOG, GML, KAT2B, WDR6, DRD2, SFRP2, VDR, PPARG, IL26, DNAJA3,
TP53, WWC2, MN1, GDF5, UMOD, TBX3, HNF1A, ADGRG1, CTNNBIP1, TENT5B, INCA1, NME1, CHD6, GTPBP4, CXCL8, PDPN, ADAMTS1, ENPP7, SST, KLF10, RUNX3, THAP12, WARS1, TFAP2A, NF2,
SMAD3, PTHLH, MMRN2, NANOS3, GPNMB, EIF2AK2, NACC2, MEN1, DUX4, LOC102724023, AREG, IGFBP3, ATG13, DNAJB2, CIB1, FLCN, NODAL, RARG, MFN2, IGFBP7, PTK2B, CGRRF1, EEF1E1, IL1A, ARID2,
TOB2, RPS6KA2, PDS5B, VGLL4, FUZ

Set: negative regulation of cell population proliferation
Link: http://amigo.geneontology.org/amigo/term/GO:0008285
